Organism: Homo sapiens
Source: DisGeNET, all sources
Class: Disease or Syndrome

Score 0.3 or more (5):
- IFNG (interferon gamma)
- TERC (telomerase RNA component)
- PRF1 (perforin 1)
- TERT (telomerase reverse transcriptase)
- SBDS (SBDS ribosome maturation factor)

Score below 0.1, mostly text-mined (8):
FAS FASLG TNFRSF8 NQO1 FCGR3A FCGR3B HLA-DRB1 CDR3

Disease: Aplastic anemia, idiopathic
UMLS: C0348890
